# PMC6547541-13059 2019 1713 MOESM2 ESM.xlsx-Betw DN-Unnamed 56

Organism: Homo sapiens
Source: Enrichr library Rummagene signatures
Set type: gene sets mined from supplementary tables of open-access papers
Resource: https://rummagene.com/

Labelled down (77):
- HIRA (histone cell cycle regulator)
- IRAK1 (interleukin 1 receptor associated kinase 1)
- IRF5 (interferon regulatory factor 5)
- KCNS3 (potassium voltage-gated channel modifier subfamily S member 3)
- MAP3K5 (mitogen-activated protein kinase kinase kinase 5)
- MGP (matrix Gla protein)
- MICAL2 (microtubule associated monooxygenase, calponin and LIM domain containing 2)
- MMP2 (matrix metallopeptidase 2)
- MNDA (myeloid cell nuclear differentiation antigen)
- MYBBP1A (MYB binding protein 1a)
- NEUROD1 (neuronal differentiation 1)
- NFE2L2 (NFE2 like bZIP transcription factor 2)
- NFKB2 (nuclear factor kappa B subunit 2)
- NFYC (nuclear transcription factor Y subunit gamma)
- NME1-NME2 (NME1-NME2 readthrough)
- NME2 (NME/NM23 nucleoside diphosphate kinase 2)
- NME2P1 (NME2 pseudogene 1)
- NOTCH3 (notch receptor 3)
- NPNT (nephronectin)
- NUCLEOLIN (nucleolin multifunctional protein)
- PAWR (pro-apoptotic WT1 regulator)
- PBX1 (PBX homeobox 1)
- PIH1D1 (PIH1 domain containing 1)
- PINK1 (PTEN induced kinase 1)
- PLCB4 (phospholipase C beta 4)
- POLR2H (RNA polymerase II, I and III subunit H)
- PRKAR1A (protein kinase cAMP-dependent type I regulatory subunit alpha)
- PRKRA (protein activator of interferon induced protein kinase EIF2AK2)
- PRLR (prolactin receptor)
- PRRC2A (proline rich coiled-coil 2A)
- PRRX1 (paired related homeobox 1)
- PSMB10 (proteasome 20S subunit beta 10)
- PSMD3 (proteasome 26S subunit, non-ATPase 3)
- PTPN22 (protein tyrosine phosphatase non-receptor type 22)
- PYHIN1 (pyrin and HIN domain family member 1)
- RAB2A (RAB2A, member RAS oncogene family)
- RALA (RAS like proto-oncogene A)
- RASD1 (ras related dexamethasone induced 1)
- REL (REL proto-oncogene, NF-kB subunit)
- RELA (RELA proto-oncogene, NF-kB subunit)
- RTF1 (RTF1 homolog, Paf1/RNA polymerase II complex component)
- RUNX1 (RUNX family transcription factor 1)
- RUVBL2 (RuvB like AAA ATPase 2)
- SCRT1 (scratch family transcriptional repressor 1)
- SDF2 (stromal cell derived factor 2)
- SDF4 (stromal cell derived factor 4)
- SHROOM3 (shroom family member 3)
- SKP1 (S-phase kinase associated protein 1)
- SLC9A1 (solute carrier family 9 member A1)
- SMARCA4 (SWI/SNF related BAF chromatin remodeling complex subunit ATPase 4)
- SMARCB1 (SWI/SNF related BAF chromatin remodeling complex subunit B1)
- SMARCC1 (SWI/SNF related BAF chromatin remodeling complex subunit C1)
- SMARCD1 (SWI/SNF related BAF chromatin remodeling complex subunit D1)
- SMO (smoothened, frizzled class receptor)
- SNCA (synuclein alpha)
- SRCAP (Snf2 related CREBBP activator protein)
- SREBF2 (sterol regulatory element binding transcription factor 2)
- SSB (small RNA binding exonuclease protection factor La)
- SYNPO (synaptopodin)
- TAGLN3 (transgelin 3)
- TAPBP (TAP binding protein)
- TFE3 (transcription factor binding to IGHM enhancer 3)
- TICAM1 (TIR domain containing adaptor molecule 1)
- TNIP1 (TNFAIP3 interacting protein 1)
- TRIM32 (tripartite motif containing 32)
- TRIM9 (tripartite motif containing 9)
- TTLL3 (tubulin tyrosine ligase like 3)
- TUBB4A (tubulin beta 4A class IVa)
- USP11 (ubiquitin specific peptidase 11)
- USP16 (ubiquitin specific peptidase 16)
- VPS72 (vacuolar protein sorting 72 homolog)
- WDR1 (WD repeat domain 1)
- XRCC6 (X-ray repair cross complementing 6)
- YAP1 (Yes1 associated transcriptional regulator)
- ZNF219 (zinc finger protein 219)
- ZNF592 (zinc finger protein 592)
- ZP1 (zona pellucida glycoprotein 1)

Study: PMC6547541
